S-(hydroxymethyl)glutathione dehydrogenase (NADP+) activity
Caenorhabditis elegans, Gene Ontology annotations

Catalysis of the reaction: S-(hydroxymethyl)glutathione + NADP+ = S-formylglutathione + NADPH + H+.

Identifier: GO:0106321
Parent terms: is a S-(hydroxymethyl)glutathione dehydrogenase [NAD(P)+] activity
Aspect: molecular function
Evidence codes: IEA electronic annotation; ISS sequence or structural similarity

Genes annotated directly (1):
- adh-5 (Alcohol dehydrogenase class-3): enables, ISS; IEA
